# HP_DISTAL_UPPER_LIMB_MUSCLE_WEAKNESS

Organism: Homo sapiens
Source: MSigDB 2026.2.Hs, Human Phenotype Ontology

Distal upper limb muscle weakness. Reduced strength of the distal musculature of the arms. [https://orcid.org/0000-0002-0736-9199]

Members (57):
- ABCD3 (ATP binding cassette subfamily D member 3)
- ADSS1 (adenylosuccinate synthase 1)
- ANO5 (anoctamin 5)
- ARHGAP19 (Rho GTPase activating protein 19)
- ATP1A2 (ATPase Na+/K+ transporting subunit alpha 2)
- BAG3 (BAG cochaperone 3)
- CACNA1A (calcium voltage-gated channel subunit alpha1 A)
- CADM3 (cell adhesion molecule 3)
- COQ7 (coenzyme Q7, hydroxylase)
- COX18 (cytochrome c oxidase assembly factor COX18)
- DDHD2 (DDHD domain containing 2)
- DNMT3B (DNA methyltransferase 3 beta)
- DUX4 (double homeobox 4)
- DUX4L1 (double homeobox 4 like 1 (pseudogene))
- DYSF (dysferlin)
- FBLN5 (fibulin 5)
- FLNC (filamin C)
- FRG1 (FSHD region gene 1)
- GDAP1 (ganglioside induced differentiation associated protein 1)
- GIPC1 (GIPC PDZ domain containing family member 1)
- GMPPB (GDP-mannose pyrophosphorylase B)
- GNB4 (G protein subunit beta 4)
- HARS1 (histidyl-tRNA synthetase 1)
- HK1 (hexokinase 1)
- HSPB3 (heat shock protein family B (small) member 3)
- JAG2 (jagged canonical Notch ligand 2)
- JPH1 (junctophilin 1)
- LMNA (lamin A/C)
- LRP12 (LDL receptor related protein 12)
- MLIP (muscular LMNA interacting protein)
- MME (membrane metalloendopeptidase)
- MORC2 (MORC family CW-type zinc finger 2)
- NDRG1 (N-myc downstream regulated 1)
- NEFL (neurofilament light chain)
- NOTCH2NLC (notch 2 N-terminal like C)
- NUTM2B-AS1 (NUTM2B antisense RNA 1)
- PRRT2 (proline rich transmembrane protein 2)
- RILPL1 (Rab interacting lysosomal protein like 1)
- RTN2 (reticulon 2)
- RYR1 (ryanodine receptor 1)
- SBF2 (SET binding factor 2)
- SCN1A (sodium voltage-gated channel alpha subunit 1)
- SMCHD1 (structural maintenance of chromosomes flexible hinge domain containing 1)
- SMPX (small muscle protein X-linked)
- SNUPN (snurportin 1)
- SORD (sorbitol dehydrogenase)
- SPG11 (SPG11 vesicle trafficking associated, spatacsin)
- SPTLC2 (serine palmitoyltransferase long chain base subunit 2)
- SQSTM1 (sequestosome 1)
- TIA1 (TIA1 cytotoxic granule associated RNA binding protein)
- TNR (tenascin R)
- TRPV4 (transient receptor potential cation channel subfamily V member 4)
- TTN (titin)
- TUBA4A (tubulin alpha 4a)
- VCP (valosin containing protein)
- VWA1 (von Willebrand factor A domain containing 1)
- WARS1 (tryptophanyl-tRNA synthetase 1)

Exact source: HP:0008959
